# PMC10476430__F2

Organism: Homo sapiens
Source: Harmonizome dataset PFOCR Pathway Figure Associations 2024
Set type: pathway
Association: protein-pathway associations extracted from figures in published literature
Measurement: association by literature curation

Underlying upstream and downstream mechanisms of cardiokines that mediate the heart-to-adipose tissue communication (Pathway Figure Optical Character Recognition, )

Genes (7):
FGF21, FGFR1, FSTL1, LDLR, MED13, MTOR, PCSK9

Study: PMC10476430
Link: https://pfocr.wikipathways.org/figures/PMC10476430__F2.html
